GOBP_PEPTIDYL_LYSINE_N6_ACETYLATION
Mus musculus, MSigDB 2026.2.Mm, GO biological process

peptidyl-lysine N6-acetylation

Exact source: GO:0018003

Members (5):
Nat8, Nat8f1, Nat8f2, Nat8f4, Nat8f5
